Organism: Mus musculus
Source: Enrichr library Mouse Gene Atlas
Set type: genes expressed above or below average in a tissue or tissue sample
Resource: http://biogps.org/downloads/

Genes (439):
1110028F11Rik, 1700020G03Rik, 1700021A07Rik, 1810014B01Rik, 2310001H17Rik, 2310009B15Rik, 2310058F05Rik, 2410006H16Rik, 2410012E07Rik, 2410049M19Rik, 2510002D24Rik, 2610037D02Rik, 2900052L18Rik, 3021401N23Rik, 3110049I03Rik, 3110080O07Rik, 4833410I11Rik, 4833413E03Rik, 4930445G23Rik, 4930448D08Rik, 4930448E06Rik, 4930503E24Rik, 4930509E16Rik, 4930520O04Rik, 4930524C18Rik,
4930533K18Rik, 4930567K12Rik, 4930568G15Rik, 4930569F06Rik, 4932434E15Rik, 4933404O12Rik, 4933411O13Rik, 5033403F01Rik, 5430416N02Rik, 5730408K05Rik, 5730420D15Rik, 6030458C11Rik, 9330154F10Rik, 9530053H05Rik, 9630013D21Rik, a, A230101C19Rik, A930005H10Rik, AA522020, Abraxas1, Adm2, AI316844, AI851613, Ajm1, Akap7,
Aldh18a1, Alg5, Alg6, Alkbh1, Amelx, Angpt1, Angptl6, Angptl8, Ankrd28, Appbp2os, Arl14ep, Atf2, Atp5mc2, Atxn7l1os2, AU015230, AU021877, Auh, B9d2, Bbc3, BC002059, BC003267, BC005561, BC027344, BC037034, BC037704,
BC048355, BC088983, Bcl2, Bicd1, Bid, Bloc1s2, Bnip3, Bora, Borcs8, Brcc3, Bsn, C1d, C78115, C85351, Cacna1f, Cpb2, Cbfa2t3, Ccdc18, Ccdc34, Ccl25, Ccnb1ip1, Ccr2, Cct4, Cdk13, Cdk2,
Cdk5r2, Cdk6, Cebpg, Cep162, Cep192, Cep55, Ces2g, Cfap54, Chaf1b, Chchd5, Chd8, Chek1, Chst2, Chtf8, Clec2i, Clnk, Cmtm7, Cntrl, Coa6, Cog5, Copg2, Cox18, Cpne2, Creb5, Cry1,
Cryzl1, Csta2, Cstf1, Ctsll3, Cuedc1, D16Ertd472e, D16Ertd6e, D17H6S56E-5, D430018E03Rik, D5Ertd521e, D7Ertd183e, D7Ertd783e, D8Ertd67e, Dapp1, Dars1, Dcaf8l, Dcps, Ddx10, Ddx39b, Def6, Defb3, Depdc5, Dok2, Dpf3, Dtd2,
Dus4l, Dym, E130018N17Rik, Egfl7, Eif3a, Emilin2, Enho, Eri1, Exosc3, F2r, F2rl2, Faap100, Faap24, Fam107b, Fam162a, Fancf, Fbxl6, Fbxw4, Fhit, Fkbp14, Foxf2, Fut8, Fv1, Gak, Galk1,
Gemin8, Gfi1b, Gipc3, Glrp1, Gm10817, Gm11110, Gm12758, Gm14964, Gm2090, Gm4117, Gm4349, Gm4802, Gm5544, GM7659, Gm9898, Gm9900, Gpr146, Gprasp3, Gsn, Gtpbp4, H2-D1, H2-Q5, H2aj, Hddc3, Hectd1,
Hemk1, Hikeshi, Hmmr, Hps1, Hsp90aa1, Hspa13, Idh3a, Ifitm1, Ifnz, Ift52, Ift57, Igdcc4, Ikzf2, Il2ra, Impa2, Ipo7, Ipo8, Jpx, Kcna3, Elk1, Kdm5a, Klrb1f, Knl1, Knstrn, Kpna7,
Krt28, Krtap22-2, Ksr1, Lamtor4, Leng9, Lingo2, Lins1, LOC100502694, LOC100502695, LOC100503024, LOC100503270, LOC100503521, LOC545086, Lyl1, Manbal, Matn1, Mblac1, Mc1r, Mcc, Mcm6, Mecom, Med12l, Med21, Mela, Mettl5os,
Mipol1, Mms22l, Mplkip, Mri1, Mtdh, Mtf1, Mthfd1l, Mtrex, Myb, Mycn, Mzt1, N4bp2, Naa10, Ncapd3, Ncoa2, Nek6, Nf1, Nfil3, Nle1, Nnt, Myc, Nprl3, Nr2c2ap, Nt5c3, Nt5e,
Nudt16, Nudt21, Nudt5, Nusap1, Ocel1, Ociad1, Orc3, Parvg, Pcyox1l, Pdk3, Pds5a, Pfpl, Pggt1b, Pgls, Phf10, Phka2, Phlpp2, Phykpl, Pif1, Piga, Pigk, Pik3c2g, Pik3cd, Pik3cg, Pim1,
Pim2, Pitpnc1, Pkd1l2, Plb1, Pnpt1, Podxl, Poli, Ppp4r3b, Prox2, Prrc1, Prrg2, Prss41, Psat1, Ptgdr2, Lars1, Ptprv, Pvt1, Rab8b, Ralgapa1, Ramp1, Rbm12b1, Rbm25, Rbm26, Rbm45, Recql,
Reps1, Resf1, Rexo5, Rftn2, Rhbdd1, Rhox5, Rmi2, Rnf138, Rpl13a, Rpl14, Rpl22l1, Rpl37, Rpn1, Rps18, Rsu1, Ruvbl2, Rwdd1, Rwdd3, Sac3d1, Sae1, Samsn1, Sapcd2, Scamp5, Selenof, Senp8,
Septin6, Shmt2, Shoc2, Shq1, Sipa1l1, Sir2l1, Sla2, Slc16a8, Slc9a5, Slfn10, Smc5, Snd1, Snhg1, Snhg17, Snhg7, Sos1, Sost, Spaca7b, Spi16, Spns2, Spns3, Spred2, Srd5a3, St3gal2, Stk26,
Strap, Susd1, Sypl1, Sys1, Syt6, Tab2, Taf15, Taf1d, Taok2, Tax1bp1, Tbc1d22b, Tfcp2l1, Them6, Thumpd1, Timcc, Tll2, Tmem167, Tmem185b, Tmem191, Tmt1a, Tom1l1, Tomm20, Tra2a, Trappc6a, Treml2,
Trgv1, Trgv4, Trib3, Trip12, Trmt11, Trmt13, Trub1, Tspan32, Ttk, Ttc39b, Uhrf2, Usp31, Vma22, Vmn1r14, Vps13a, Wnt6, Xkr5, Xkr6, Xpo4, Xpot, Ypel1, Zbtb10, Zbtb12, Zc3h6, Zdhhc24,
Zdhhc6, Zfas1, Zfp109, Zfp146, Zfp280c, Zfp605, Zfp61, Zfp729a, Zfp786, Zfp81, Zfp942, Zfp944, Zfpm1, Zkscan14

Gene set: Baf3
